# mitochondrial intermembrane space

Organism: Homo sapiens
Source: Harmonizome dataset GO Cellular Component Annotations 2025
Set type: cellular component
Association: gene-cellular component associations from curated gene annotations
Measurement: association by literature curation

The region between the inner and outer lipid bilayers of the mitochondrial envelope. (Gene Ontology, GO_0005758)

Genes (72):
SDHAF3, PRELID2, CMC4, CLPB, COA6, TIMM10, CEP89, TIMM8A, TRAP1, TAFAZZIN, TIMM8B, STOML2, DIABLO, NLN, ARL2, NDUFS1, PPOX, TIMM23, THOP1, STMP1, CHCHD4, TIMM10B, CHCHD2, PANK2, TRIAP1,
COX4I1, HTRA2, COX19, SOD1, TIMM13, HSD3B2, ALPL, MICU2, AIFM1, REXO2, PRELID1, CD163L1, OMA1, AKT1, AK2, CPOX, NDUFA8, COX17, TIMM29, PNPT1, PINK1, TIMM21, CHCHD5, COA7, UQCC2,
COA4, AGK, NDUFB7, ARL2BP, BLOC1S1, MICU1, MED12, COX5A, COX4I2, TIMM9, NME4, MYOC, HAX1, GATM, COX6C, PRELID3B, CHCHD10, SIRT5, CYCS, HSD3B1, FBXL4, PRELID3A

Link: http://amigo.geneontology.org/amigo/term/GO:0005758
